# 'de novo' GDP-L-fucose biosynthetic process

Organism: Canis lupus familiaris
Source: Gene Ontology annotations
Aspect: biological process
Evidence codes: IBA biological aspect of ancestor; IEA electronic annotation

The chemical reactions and pathways resulting in the formation of GDP-L-fucose from GDP-D-mannose via GDP-4-dehydro-6-deoxy-D-mannose, requiring the functions of GDP-mannose 4,6-dehydratase (EC:4.2.1.47) and GDP-L-fucose synthase (EC:1.1.1.271).

Genes annotated directly (3):
- GFUS (GDP-L-fucose synthase): involved in, IEA
- GMDS (GDP-mannose 4,6-dehydratase): involved in, IBA; IEA
- SLC35C1 (solute carrier family 35 member C1): involved in, IEA

Identifier: GO:0042351
Synonyms: 'de novo' GDP-L-fucose anabolism; 'de novo' GDP-L-fucose biosynthesis; 'de novo' GDP-L-fucose formation; 'de novo' GDP-L-fucose synthesis; GDP-L-fucose biosynthesis, de novo pathway; GDP-L-fucose biosynthetic process, de novo pathway
Parent terms: is a GDP-mannose metabolic process; is a GDP-L-fucose biosynthetic process
